# 'de novo' L-methionine biosynthetic process

Organism: Pseudomonas aeruginosa PAO1
Source: Gene Ontology annotations
Aspect: biological process
Evidence codes: IEA electronic annotation

The chemical reactions and pathways resulting in the formation of L-methionine, the L-enantiomer of (2S)-2-amino-4-(methylsulfanyl)butanoic acid, from simpler components such as L-aspartate or L-homoserine. This process occurs in plants, bacteria, archae and fungi.

Genes annotated directly (2):
- asd (aspartate-semialdehyde dehydrogenase): involved in, IEA
- metZ (O-succinylhomoserine sulfhydrylase): involved in, IEA

Identifier: GO:0071266
Synonyms: 'de novo' L-methionine anabolism; 'de novo' L-methionine biosynthesis; 'de novo' L-methionine formation; 'de novo' L-methionine synthesis
Parent terms: is a L-methionine biosynthetic process
